Organism: Xenopus tropicalis
Source: Alliance of Genome Resources disease annotations
Evidence codes: IEA electronic annotation

Associated genes (1):
- ttn (titin): implicated via orthology, IEA based on TTN (Hsa), Ttn (Mmu)

Disease: autosomal recessive limb-girdle muscular dystrophy type 2J
An autosomal recessive limb-girdle muscular dystrophy that has material basis in homozygous mutation in the titin gene (TTN).
Identifier: DOID:0110283
Synonyms: LGMD2J; LGMDR10; muscular dystrophy, limb-girdle, autosomal recessive 10; muscular dystrophy, limb-girdle, type 2J
Parent terms: is a autosomal recessive limb-girdle muscular dystrophy
